# Idiopathic Basal Ganglia Calcification 4

Organism: Rattus norvegicus
Source: Rat Genome Database disease ontology annotations
Evidence codes: ISO sequence orthology

Genes annotated directly (1):
- Pdgfrb (platelet derived growth factor receptor beta): ISO from OMIM; ISO from ClinVar PMID:12181311

Identifier: DOID:9000858
Synonyms: IBGC4
Parent terms: is a basal ganglia calcification
